Organism: Mus musculus
Source: singleCellBase
Tissue: Intestine

Markers, PMID 32084389 (4):
Pdgfra, Bmp7, Bmp5, Bmp3

Cell type: Telocytes, Intestine
Papers: Distinct Mesenchymal Cell Populations Generate the Essential Intestinal BMP Signaling Gradient
